Organism: Gallus gallus
Source: Gene Ontology annotations
Aspect: cellular component
Evidence codes: IEA electronic annotation

Genes annotated directly: part of, IEA (24):
AP1B1, AP1G1, AP1S2, AP1S3, AP2A2, AP2B1, AP2S1, AP3B1, AP3B2, AP3D1, AP3S1, AP3S2, AP4B1, AP4E1, CHMP1B, CHMP2A, CLTC, COPA, COPB1, COPB2, COPG1, COPG2, COPZ1, LOC107050649

Further genes annotated to more specific terms (46):
- CLTB (clathrin light chain B)
- AP5M1 (adaptor related protein complex 5 mu 1 subunit)
- AFTPH (aftiphilin)
- EPN2 (epsin 2)
- SEC24C
- CLINT1 (clathrin interactor 1)
- VPS41 (VPS41 subunit of HOPS complex)
- SAR1A (secretion associated Ras related GTPase 1A)
- AP1M1 (adaptor related protein complex 1 mu 1 subunit)
- SGIP1 (SH3 domain GRB2 like endophilin interacting protein 1)
- VPS18 (VPS18 core subunit of CORVET and HOPS complexes)
- ARCN1 (archain 1)
- VPS33A (VPS33A core subunit of CORVET and HOPS)
- BAIAP2L2 (BAI1 associated protein 2 like 2)
- PDCD6 (programmed cell death 6)
- LOC101748987 (FCH domain only protein 1-like)
- COPE (coatomer protein complex subunit epsilon)
- CLTA (clathrin light chain A)
- SEC31A
- STON1 (stonin 1)
- SEC23B
- PICALM (phosphatidylinositol binding clathrin assembly protein)
- EPS15 (epidermal growth factor receptor pathway substrate 15)
- AP3M1 (adaptor related protein complex 3 mu 1 subunit)
- AP4S1 (adaptor related protein complex 4 sigma 1 subunit)
- AP3M2 (adaptor related protein complex 3 mu 2 subunit)
- EPS15L1 (epidermal growth factor receptor pathway substrate 15 like 1)
- TBC1D5 (TBC1 domain family member 5)
- CLTCL1 (clathrin, heavy chain-like 1)
- AP4M1 (adaptor-related protein complex 4, mu 1 subunit)
- PEF1 (penta-EF-hand domain containing 1)
- AP5Z1 (adaptor related protein complex 5 zeta 1 subunit)
- SEC31B
- NECAP1 (NECAP endocytosis associated 1)
- KCNQ5 (potassium voltage-gated channel subfamily Q member 5)
- SYNRG (synergin gamma)
- SEC24A
- STON2 (stonin 2)
- A0A8V0YL44
- CLBA1 (clathrin binding box of aftiphilin containing 1)
- SLC18A3 (solute carrier family 18 member A3)
- SEC24B
- SEC24D
- SEC23A
- TMED3 (transmembrane p24 trafficking protein 3)
- AP2M1 (adaptor related protein complex 2 mu 1 subunit)

GO term: membrane coat
Any of several different proteinaceous coats that can associate with membranes. Membrane coats include those formed by clathrin plus an adaptor complex, the COPI and COPII complexes, and possibly others. They are found associated with membranes on many vesicles as well as other membrane features such as pits and perhaps tubules.
Identifier: GO:0030117
Parent terms: is a membrane protein complex; part of cytoplasm; part of coated membrane
Child terms with annotated genes: clathrin coat (40); AP-type membrane coat adaptor complex (36); vesicle coat (45)
